PMC4459818-emmm0007-0788-sd2.xls-Table S3-Table S3 Correlation Of AR And UPR Gene Expression In The MSKCC Prostate Cancer Cohort AR
Homo sapiens, Enrichr library Rummagene transcription factors

Study: PMC4459818
Set type: gene sets mined from supplementary tables of open-access papers
Resource: https://rummagene.com/

Genes (55):
DERL2 UFD1 SELENOS USP14 MBTPS2 CANX MAPK10 NUCB1 DNAJC10 UGGT1 CCT7 PPIA DDIT3 NPLOC4 ATXN3 HYOU1 HTRA4 NDRG1 EDEM1 RNF139 EIF2A CALR UBXN4 TOR1A CREB3L3
VCP OS9 RPN1 HSPA4 RNF5 ATF4 PDIA5 SEC63 ATF6 SERP1 HSPA5 ERN2 FBXO6 MBTPS1 ERP44 PRKCSH SREBF2 MAPK9 DERL1 TCP1 DNAJC3 UGGT2 EIF2AK3 CCT4 ERN1
PDIA3 MANF GANAB EDEM3 HERPUD1
